campaniform sensillum of dorsal radius Sc4d
Drosophila melanogaster, FlyBase phenotype annotations (phenotypic class, or the anatomical structure affected)

Campaniform sensillum of the most proximal cluster of the dorsal side of the proximal radius of the adult wing. There are four of these circular sensilla with a high profile and without a socket (type 2), they are arranged in a row and increase in diameter distally, from 3.5 to 4.5 micrometers.

Identifier: FBbt:00004344
Synonyms: d.Rad.A; sensillum campaniformium of dorsal radius Sc4d
Parent terms: is a campaniform sensillum of proximal dorsal radius

Genes whose perturbation gives this phenotype (2):
- sc (scute): sc<4> PMID:28305486
- ptc (patched): ptc<16> (precursor) PMID:9102309; ptc<G20> (precursor) PMID:9102309
